Phenotype: decreased chromatin binding at centromere outer repeat
Species: Schizosaccharomyces pombe
Database: PomBase single-locus phenotype annotations
Description: A molecular function phenotype in which occurrence of chromatin binding by a gene product (usually a protein) at the centromere outer repeat region is decreased.
Identifier: FYPO:0005929
Synonyms: decreased chromatin binding at centromere otr; decreased chromatin binding at centromere outer repeat region; decreased chromatin binding at centromeric outer repeat region; reduced chromatin binding at centromere outer repeat
Parent terms: is a decreased chromatin binding

Genes whose perturbation gives this phenotype (3):
- chp2 (heterochromatin (HP1) family chromodomain protein Chp2): chp2-H5A+CSD3A (amino_acid_mutation, Not assayed or wild type, Chromatin immunoprecipitation experiment) PMID:37400983
- tas3 (RITS complex subunit 3): tas3deltaTAM (partial_amino_acid_deletion, Not assayed or wild type, reporter gene assay) PMID:19394293; tas3-L479E (amino_acid_mutation, Not assayed or wild type, reporter gene assay) PMID:19394293; tas3-I471E (amino_acid_mutation, Not assayed or wild type, reporter gene assay) PMID:19394293; 1 more
- mit1 (SHREC complex ATP-dependent chromatin remodeller Mit1): mit1-K587A (amino_acid_mutation, Not assayed or wild type, Chromatin immunoprecipitation experiment) PMID:24662054; mit1deltaPHD (unknown, Not assayed or wild type, Chromatin immunoprecipitation experiment) PMID:24662054
